Disease: primary ciliary dyskinesia 13
Species: Mus musculus
Database: Alliance of Genome Resources disease annotations
Description: A primary ciliary dyskinesia that is characterized by inner and outer dynein arm defect, immotile cilia, and variable occurence of laterality defects and has material basis in homozygous or compound heterozygous mutation in the LRRC50 gene on chromosome 16q23-q24.
Identifier: DOID:0110618
Synonyms: CILD13; DNAAF1-related condition; DNAAF1-RELATED DISORDERS; primary ciliary dyskinesia 13, with or without situs inversus
Parent terms: is a primary ciliary dyskinesia
Evidence codes: IEA electronic annotation

Associated genes (1):
- Dnaaf1 (dynein, axonemal assembly factor 1): implicated via orthology, IEA based on DNAAF1 (Hsa)
